Organism: Xenopus tropicalis
Source: Gene Ontology annotations
Aspect: biological process
Evidence codes: IBA biological aspect of ancestor

Genes annotated directly (1):
- lep (leptin): involved in, IBA

Further genes annotated to more specific terms (30):
agl, atg12, atg2a, atg2b, atg3, epm2a, gaa, gbe1, gyg1, gyg2, gys1, gys2, LOC105948139, phka1, phka2l, phkb, phkg1, phkg2, ppp1r3c, pygb, pygl, pygm, rb1cc1, stbd1, ugp2,
vax2, wdr45, wdr45b, wipi1, wipi2

GO term: energy reserve metabolic process
The chemical reactions and pathways by which a cell derives energy from stored compounds such as fats or glycogen.
Identifier: GO:0006112
Synonyms: energy reserve metabolism
Parent terms: is a energy derivation by oxidation of organic compounds
Child terms with annotated genes: glycogen metabolic process (30)
